Organism: Sus scrofa
Source: Gene Ontology annotations
Aspect: molecular function
Evidence codes: IEA electronic annotation

Genes annotated directly (3):
- AGMAT (agmatinase (putative)): enables, IEA
- ARG1 (arginase 1): enables, IEA
- ARG2 (arginase 2): enables, IEA

Further genes annotated to more specific terms (5):
- DDAH1 (dimethylarginine dimethylaminohydrolase 1)
- PADI2 (peptidyl arginine deiminase 2)
- PADI4 (peptidyl arginine deiminase 4)
- PADI3 (peptidyl arginine deiminase 3)
- PADI1 (peptidyl arginine deiminase 1)

GO term: hydrolase activity, acting on carbon-nitrogen (but not peptide) bonds, in linear amidines
Catalysis of the hydrolysis of any non-peptide carbon-nitrogen bond in a linear amidine, a compound of the form R-C(=NH)-NH2.
Identifier: GO:0016813
Parent terms: is a hydrolase activity, acting on carbon-nitrogen (but not peptide) bonds
Child terms with annotated genes: arginase activity (3); protein-arginine deiminase activity (4); dimethylargininase activity (1); guanidinobutyrase activity (1); guanidinopropionase activity (1)
